Organism: Homo sapiens
Source: miEAA, GO Annotations indirect mature

microRNAs (31):
- hsa-miR-1252-5p
- hsa-miR-1343-5p
- hsa-miR-26b-5p
- hsa-miR-30d-5p
- hsa-miR-3179
- hsa-miR-3199
- hsa-miR-3202
- hsa-miR-365a-5p
- hsa-miR-365b-5p
- hsa-miR-3665
- hsa-miR-4438
- hsa-miR-4476
- hsa-miR-4514
- hsa-miR-4533
- hsa-miR-4692
- hsa-miR-4736
- hsa-miR-4747-5p
- hsa-miR-505-5p
- hsa-miR-5196-5p
- hsa-miR-6511b-5p
- hsa-miR-664a-3p
- hsa-miR-6748-5p
- hsa-miR-6811-5p
- hsa-miR-6827-5p
- hsa-miR-6841-3p
- hsa-miR-6876-5p
- hsa-miR-7151-3p
- hsa-miR-7153-3p
- hsa-miR-744-5p
- hsa-miR-8052
- hsa-miR-939-5p

microRNA set: inositol lipid-mediated signaling (GO:0048017)
